Pongo abelii: curated Gene Ontology annotations (part 8 of 20)
Source: UniProt-GOA
Evidence codes: IC inferred by curator; IDA direct assay; ISS sequence or structural similarity; NAS non-traceable author statement; ND no data

positive regulation of transcription by RNA polymerase II (biological process, GO:0045944)
- SNW1: involved in, ISS
- MEF2A: involved in, ISS
- RNF40 (E3 ubiquitin-protein ligase BRE1B): involved in, ISS
- PPARGC1A: involved in, ISS
- HDAC3: involved in, ISS
- NFE2L1: involved in, ISS PMID:10601325; involved in, ISS PMID:11342101
- ACTR3: involved in, ISS
- FGF1: involved in, ISS
- MEF2C: involved in, ISS
- SMAD2: involved in, ISS
- ITGB1BP1: involved in, ISS
- NR4A2: involved in, ISS
- JMJD6: involved in, ISS
- NR3C1: involved in, ISS
- RTRAF: involved in, ISS
- KAT5: involved in, ISS
- SIRT2: involved in, ISS
- GRHL1: involved in, ISS
- NME2: involved in, ISS
- EIF4A1 (Eukaryotic initiation factor 4A-I): involved in, ISS
- MITF (BHLH domain-containing protein): involved in, ISS
- ACTR2: involved in, ISS
- CNBP: involved in, ISS
- PIK3R1: involved in, ISS
- DHX9: involved in, ISS
- RBPJ (Recombining binding protein suppressor of hairless): involved in, ISS
- DKFZp468D0111: involved in, ISS
- TGFB1: involved in, ISS

positive regulation of transcription elongation by RNA polymerase II (biological process, GO:0032968)
- TOX4: involved in, ISS

positive regulation of transcription of Notch receptor target (biological process, GO:0007221)
- RBPJ: involved in, ISS

positive regulation of transcription of nucleolar large rRNA by RNA polymerase I (biological process, GO:1901838)
- NOL11: involved in, ISS

positive regulation of transforming growth factor beta receptor signaling pathway (biological process, GO:0030511)
- SNW1: involved in, ISS
- TSC22D1: involved in, ISS
- HSP90AB1: involved in, ISS
- FLCN: involved in, ISS

positive regulation of translation (biological process, GO:0045727)
- CIRBP: involved in, ISS
- FMR1: involved in, ISS
- YTHDF3: involved in, ISS

positive regulation of translational initiation (biological process, GO:0045948)
- YTHDF3: NOT involved in, ISS

positive regulation of triglyceride biosynthetic process (biological process, GO:0010867)
- CNEP1R1 (Nuclear envelope phosphatase-regulatory subunit 1): involved in, ISS
- KAT5: involved in, ISS

positive regulation of triglyceride catabolic process (biological process, GO:0010898)
- ABHD5: involved in, ISS

positive regulation of tumor necrosis factor production (biological process, GO:0032760)
- DHX9: involved in, ISS

positive regulation of type I interferon production (biological process, GO:0032481)
- GAPDH: involved in, ISS

positive regulation of type I interferon-mediated signaling pathway (biological process, GO:0060340)
- RNF185: involved in, ISS

positive regulation of type II interferon production (biological process, GO:0032729)
- FADD: involved in, ISS

positive regulation of tyrosine phosphorylation of STAT protein (biological process, GO:0042531)
- ARL2BP: involved in, ISS
- JAK2: involved in, ISS

positive regulation of ubiquitin-dependent protein catabolic process (biological process, GO:2000060)
- RNF139 (E3 ubiquitin-protein ligase RNF139): involved in, ISS
- CDK5RAP3: NOT involved in, ISS

positive regulation of ubiquitin-protein transferase activity (biological process, GO:0051443)
- BMI1: involved in, ISS

positive regulation of vesicle fusion (biological process, GO:0031340)
- C2CD5: involved in, ISS

positive regulation of voltage-gated sodium channel activity (biological process, GO:1905152)
- FGF13: involved in, ISS

positive regulation of wound healing (biological process, GO:0090303)
- ANXA1: involved in, ISS
- DMTN: involved in, ISS

post-chaperonin tubulin folding pathway (biological process, GO:0007023)
- TBCE: involved in, ISS
- TBCC (Tubulin-specific chaperone C): involved in, ISS

post-embryonic development (biological process, GO:0009791)
- STK36: involved in, ISS

post-transcriptional gene silencing (biological process, GO:0016441)
- PUM1: involved in, ISS

post-transcriptional regulation of gene expression (biological process, GO:0010608)
- TDRD7: involved in, ISS
- PUM1: acts upstream of positive effect, ISS
- NUDT21: involved in, ISS

post-translational protein modification (biological process, GO:0043687)
- RHBDD1: involved in, ISS
- RPS6KA5: involved in, ISS PMID:12773393
- ZDHHC9: involved in, ISS
- JAK2: involved in, ISS

post-translational protein targeting to membrane, translocation (biological process, GO:0031204)
- SEC62 (Translocation protein SEC62): involved in, ISS
- SEC63 (Translocation protein SEC63 homolog): involved in, ISS
- HSPA5: involved in, ISS
- SEC61A1: involved in, ISS

postsynaptic neurotransmitter receptor cycle (biological process, GO:0099630)
- NSG1: involved in, ISS

potassium ion transmembrane transport (biological process, GO:0071805)
- KCNK2 (Potassium channel domain-containing protein): involved in, ISS
- KCNK1: involved in, ISS
- HPN: involved in, ISS
- ABCB8 (Mitochondrial potassium channel ATP-binding subunit): involved in, ISS

potassium ion transport (biological process, GO:0006813)
- KCNS1 (Delayed-rectifier potassium channel regulatory subunit KCNS1): involved in, ISS

prepulse inhibition (biological process, GO:0060134)
- CTNNA2: involved in, ISS

pressure natriuresis (biological process, GO:0003095)
- DKFZp469M2229: involved in, ISS

prevention of polyspermy (biological process, GO:0060468)
- PLAT (Tissue-type plasminogen activator): involved in, ISS

primary heart field specification (biological process, GO:0003138)
- MEF2C: involved in, ISS

primary miRNA processing (biological process, GO:0031053)
- HNRNPA2B1: involved in, ISS
- SRRT: involved in, ISS

primordial germ cell migration (biological process, GO:0008354)
- CXADR: involved in, ISS

proepicardium cell migration involved in pericardium morphogenesis (biological process, GO:0003345)
- FLRT3: involved in, ISS

progesterone metabolic process (biological process, GO:0042448)
- AKR1C3: involved in, ISS

programmed necrotic cell death (biological process, GO:0097300)
- ATG9A: involved in, ISS

prolactin secretion (biological process, GO:0070459)
- VIP: involved in, ISS

proline transport (biological process, GO:0015824)
- SLC6A15: involved in, ISS

pronephric nephron development (biological process, GO:0039019)
- SEC61A1: involved in, ISS

prostaglandin biosynthetic process (biological process, GO:0001516)
- PRXL2B (Prostamide/prostaglandin F synthase): involved in, ISS; involved in, ISS PMID:18006499
- PLA2G4A: involved in, ISS

prostaglandin metabolic process (biological process, GO:0006693)
- GSTP1: involved in, ISS
- PTGR2 (Prostaglandin reductase 2): involved in, ISS
- ACOX1: involved in, ISS

prostaglandin transport (biological process, GO:0015732)
- SLC22A7: involved in, ISS
- SLC22A8 (Organic anion transporter 3): involved in, ISS
- SLC22A2: involved in, ISS

proteasome-mediated ubiquitin-dependent protein catabolic process (biological process, GO:0043161)
- ASB7 (Ankyrin repeat and SOCS box protein 7): involved in, ISS
- KLHL20: involved in, ISS
- TNFAIP1: involved in, ISS
- ASB11: involved in, ISS
- MARCHF6 (E3 ubiquitin-protein ligase MARCHF6): involved in, ISS
- BMAL1: involved in, ISS
- RNF34: involved in, ISS
- SIRT2: involved in, ISS
- CRBN (Protein cereblon): involved in, ISS
- CLOCK: involved in, ISS
- UBE2D3 (Ubiquitin-conjugating enzyme E2 D3): involved in, ISS
- SPOP (Speckle-type POZ protein): involved in, ISS
- DDB1: involved in, ISS

protection from non-homologous end joining at telomere (biological process, GO:0031848)
- NBN: involved in, ISS

protein K11-linked ubiquitination (biological process, GO:0070979)
- ANAPC16: involved in, ISS
- UBE2L3: involved in, ISS
- ANAPC5: involved in, ISS
- ANAPC11: involved in, ISS
- ASB11: involved in, ISS
- ANAPC4: involved in, ISS
- ANAPC13: involved in, ISS
- UBE2D3: involved in, ISS
- CDC26: involved in, ISS

protein K27-linked ubiquitination (biological process, GO:0044314)
- RNF185: involved in, ISS

protein K33-linked ubiquitination (biological process, GO:1990390)
- KLHL20: involved in, ISS

protein K48-linked deubiquitination (biological process, GO:0071108)
- USP20 (Ubiquitin carboxyl-terminal hydrolase 20): involved in, ISS
- USP33: involved in, ISS

protein K48-linked ubiquitination (biological process, GO:0070936)
- RNF146: involved in, ISS
- RNF8: involved in, ISS
- ANAPC16: involved in, ISS
- ANAPC5: involved in, ISS
- ANAPC11: involved in, ISS
- MARCHF6: involved in, ISS
- RNF34: involved in, ISS
- UBE2G2: involved in, ISS
- KLHL3: involved in, ISS
- ANAPC4: involved in, ISS
- ANAPC13: involved in, ISS
- UBE2D3: involved in, ISS
- CDC26: involved in, ISS

protein K6-linked ubiquitination (biological process, GO:0085020)
- RNF8: involved in, ISS
- UBE2D3: involved in, ISS

protein K63-linked deubiquitination (biological process, GO:0070536)
- BRCC3: involved in, ISS
- USP20: involved in, ISS
- USP33: involved in, ISS

protein K63-linked ubiquitination (biological process, GO:0070534)
- RNF8: involved in, ISS
- UBE2V1 (Ubiquitin-conjugating enzyme E2 variant 1): involved in, ISS
- UBE2N (Ubiquitin-conjugating enzyme E2 N): involved in, ISS
- TRIM5: involved in, ISS

protein K69-linked ufmylation (biological process, GO:1990592)
- UFM1: involved in, ISS
- UBA5: involved in, ISS

protein N-linked glycosylation (biological process, GO:0006487)
- ALG6: involved in, ISS
- ALG1: acts upstream of positive effect, ISS
- DKFZp459M204 (Alpha-1,3-glucosyltransferase): involved in, ISS
- FUT8: involved in, ISS
- ALG11: involved in, ISS
- STT3A (Dolichyl-diphosphooligosaccharide--protein glycosyltransferase subunit STT3A): involved in, ISS

protein O-linked glycosylation (biological process, GO:0006493)
- POMGNT1 (Protein O-linked-mannose beta-1,2-N-acetylglucosaminyltransferase 1): involved in, ISS

protein O-linked glycosylation via N-acetylgalactosamine (biological process, GO:0016266)
- POMGNT1: involved in, ISS

protein O-linked glycosylation via galactose (biological process, GO:0180062)
- PLOD3 (Multifunctional procollagen lysine hydroxylase and glycosyltransferase LH3): involved in, ISS

protein O-linked glycosylation via mannose (biological process, GO:0035269)
- B4GAT1: involved in, ISS

protein acetylation (biological process, GO:0006473)
- GTF2B: involved in, ISS
- CLOCK: involved in, ISS

protein auto-ADP-ribosylation (biological process, GO:0070213)
- PARP6 (Protein mono-ADP-ribosyltransferase PARP6): involved in, ISS

protein autophosphorylation (biological process, GO:0046777)
- SIK2: involved in, ISS
- OXSR1: involved in, ISS
- JAK2: involved in, ISS

protein autoubiquitination (biological process, GO:0051865)
- RNF146: involved in, ISS
- MARCHF7: involved in, ISS
- RNF185: involved in, ISS
- OBI1 (ORC ubiquitin ligase 1): involved in, ISS
- RNF13: involved in, ISS
- SH3RF1: involved in, ISS

protein branched polyubiquitination (biological process, GO:0141198)
- ANAPC16: involved in, ISS
- ANAPC5: involved in, ISS
- ANAPC11: involved in, ISS
- ANAPC4: involved in, ISS
- ANAPC13: involved in, ISS
- CDC26: involved in, ISS

protein catabolic process (biological process, GO:0030163)
- LGMN: involved in, ISS
- SQSTM1: involved in, ISS
- CLPX (ATP-dependent clpX-like chaperone, mitochondrial): involved in, ISS

protein complex oligomerization (biological process, GO:0051259)
- SLC31A1: involved in, ISS

protein deacetylation (biological process, GO:0006476)
- SIRT5: NOT involved in, ISS
- HDAC3: involved in, ISS
- SIRT2: involved in, ISS

protein delipidation (biological process, GO:0051697)
- ATG4A: involved in, ISS

protein demalonylation (biological process, GO:0036046)
- SIRT5: involved in, ISS

protein deneddylation (biological process, GO:0000338)
- COPS4 (COP9 signalosome complex subunit 4): involved in, ISS

protein depalmitoylation (biological process, GO:0002084)
- ABHD10 (Palmitoyl-protein thioesterase ABHD10, mitochondrial): involved in, ISS
- LYPLA1 (Acyl-protein thioesterase 1): involved in, ISS

protein dephosphorylation (biological process, GO:0006470)
- PPP1CB: involved in, ISS
- MTM1: involved in, ISS

protein destabilization (biological process, GO:0031648)
- RNF139: involved in, ISS
- DAZAP2: involved in, ISS
- DERL1 (Derlin-1): involved in, ISS

protein desuccinylation (biological process, GO:0036048)
- SIRT5: involved in, ISS

protein desumoylation (biological process, GO:0016926)
- SENP1 (Sentrin-specific protease 1): involved in, ISS
- HINT1: involved in, ISS
- SENP2: involved in, ISS

protein deubiquitination (biological process, GO:0016579)
- USP20: involved in, ISS
- USP46 (Ubiquitin carboxyl-terminal hydrolase 46): involved in, ISS
- USP4: involved in, ISS
- CYLD: involved in, ISS
- USP33: involved in, ISS

protein export from nucleus (biological process, GO:0006611)
- CHP1: involved in, ISS
- STRADA: involved in, ISS
- RAN: involved in, ISS

protein folding (biological process, GO:0006457)
- DNAJB14 (DnaJ homolog subfamily B member 14): involved in, ISS
- MESD: involved in, ISS
- CHORDC1 (Cysteine and histidine-rich domain-containing protein 1): involved in, ISS
- FKBP5 (Peptidyl-prolyl cis-trans isomerase FKBP5): involved in, ISS

protein folding in endoplasmic reticulum (biological process, GO:0034975)
- DNAJC10: involved in, ISS

protein geranylgeranylation (biological process, GO:0018344)
- RABGGTA (Geranylgeranyl transferase type-2 subunit alpha): involved in, ISS

protein heterooligomerization (biological process, GO:0051291)
- MAT2A: involved in, ISS

protein heterotetramerization (biological process, GO:0051290)
- FARSB: involved in, ISS
- NUDT21: involved in, ISS
- FARSA: involved in, ISS
- CPSF6: involved in, ISS

protein hexamerization (biological process, GO:0034214)
- NME1: involved in, ISS
- UGDH: involved in, ISS
- PRPS2 (Ribose-phosphate pyrophosphokinase 2): involved in, ISS
- MAT2A: involved in, ISS

protein histidyl modification to diphthamide (biological process, GO:0017183)
- DPH2 (2-(3-amino-3-carboxypropyl)histidine synthase subunit 2): involved in, ISS
- DPH3 (Diphthamide biosynthesis protein 3): involved in, ISS

protein homooligomerization (biological process, GO:0051260)
- UPB1: involved in, ISS
- JMJD6: involved in, ISS
- PNPT1: involved in, ISS

protein homotetramerization (biological process, GO:0051289)
- ALDOA: involved in, ISS
- SSBP1: involved in, ISS
- ALDH9A1: involved in, ISS
- SHMT1: involved in, ISS

protein homotrimerization (biological process, GO:0070207)
- CDADC1: involved in, ISS
- PNPT1: involved in, ISS

protein hydroxylation (biological process, GO:0018126)
- OGFOD1: involved in, ISS

protein import into mitochondrial matrix (biological process, GO:0030150)
- TOMM20 (Mitochondrial import receptor subunit TOM20 homolog): involved in, ISS
- TIMM21: involved in, ISS
- TIMM50: involved in, ISS

protein import into nucleus (biological process, GO:0006606)
- NUTF2 (Nuclear transport factor 2): involved in, ISS
- RAN: involved in, ISS

protein insertion into ER membrane (biological process, GO:0045048)
- GET1 (Guided entry of tail-anchored proteins factor 1): involved in, ISS
- TRAM1: involved in, ISS
- SEC61A1: involved in, ISS

protein insertion into ER membrane by stop-transfer membrane-anchor sequence (biological process, GO:0045050)
- EMC4 (ER membrane protein complex subunit 4): involved in, ISS
- EMC1 (ER membrane protein complex subunit 1): involved in, ISS
- EMC3 (ER membrane protein complex subunit 3): involved in, ISS
- MMGT1: involved in, ISS
- EMC2 (ER membrane protein complex subunit 2): involved in, ISS

protein insertion into mitochondrial inner membrane (biological process, GO:0045039)
- AGK (Acylglycerol kinase, mitochondrial): involved in, ISS

protein insertion into mitochondrial inner membrane from matrix (biological process, GO:0032979)
- COX18: involved in, ISS
- TMEM126A: involved in, ISS

protein insertion into mitochondrial membrane (biological process, GO:0051204)
- COX18: involved in, ISS

protein insertion into mitochondrial outer membrane (biological process, GO:0045040)
- MTCH2: involved in, ISS

protein linear deubiquitination (biological process, GO:1990108)
- CYLD: involved in, ISS

protein localization to ERGIC (biological process, GO:0106272)
- TMED10: involved in, ISS

protein localization to Golgi apparatus (biological process, GO:0034067)
- DKFZp469B0824: involved in, ISS
- RAB6A (Ras-related protein Rab-6A): involved in, ISS

protein localization to astral microtubule (biological process, GO:1902888)
- MAPRE1: involved in, ISS

protein localization to basolateral plasma membrane (biological process, GO:1903361)
- RAB10: involved in, ISS

protein localization to cell cortex (biological process, GO:0072697)
- ILK: involved in, ISS

protein localization to cell surface (biological process, GO:0034394)
- USP4: involved in, ISS
- MESD: involved in, ISS

protein localization to chromosome (biological process, GO:0034502)
- RPA1: involved in, ISS
- RPA2: involved in, ISS

protein localization to ciliary membrane (biological process, GO:1903441)
- ARL3: involved in, ISS

protein localization to cilium (biological process, GO:0061512)
- EHD1: involved in, ISS
- RAB11A: involved in, ISS
- ATP6V1D: involved in, ISS
- RAB8A: involved in, ISS

protein localization to endoplasmic reticulum (biological process, GO:0070972)
- VAPA: involved in, ISS

protein localization to endosome (biological process, GO:0036010)
- Washc2 (WASH complex subunit 2): involved in, ISS

protein localization to juxtaparanode region of axon (biological process, GO:0071205)
- CNTNAP2: involved in, ISS

protein localization to kinetochore (biological process, GO:0034501)
- IK: involved in, ISS
- CDK1: involved in, ISS

protein localization to lipid droplet (biological process, GO:1990044)
- PRKAA1: involved in, ISS
- PRKAA2: involved in, ISS

protein localization to lysosome (biological process, GO:0061462)
- MFSD1: involved in, ISS
- LAMTOR4: involved in, ISS
- GLMP (Glycosylated lysosomal membrane protein): involved in, ISS

protein localization to membrane (biological process, GO:0072657)
- Pacsin1: involved in, ISS
- LAMTOR1: involved in, ISS

protein localization to microtubule (biological process, GO:0035372)
- MAPRE1: involved in, ISS

protein localization to mitochondrion (biological process, GO:0070585)
- DNAJA1: involved in, ISS
- MFF: involved in, ISS
- TOMM5 (Mitochondrial import receptor subunit TOM5 homolog): involved in, IC PMID:18331822

protein localization to non-motile cilium (biological process, GO:0097499)
- ARRB2: involved in, ISS
- KIF3A: involved in, ISS

protein localization to nuclear pore (biological process, GO:0090204)
- NUTF2: involved in, ISS

protein localization to nucleus (biological process, GO:0034504)
- TOR1AIP1: involved in, ISS
- RPL11: involved in, ISS
- CNEP1R1: involved in, ISS
- NUAK2: involved in, ISS

protein localization to perinuclear region of cytoplasm (biological process, GO:1905719)
- SQSTM1: involved in, ISS
- AKTIP: involved in, ISS
- FHIP1B: involved in, ISS

protein localization to phagophore assembly site (biological process, GO:0034497)
- RAB33B: involved in, ISS
- ATG16L1: involved in, ISS

protein localization to plasma membrane (biological process, GO:0072659)
- FGF13: involved in, ISS
- ZFYVE27: involved in, ISS
- ITGB1BP1: involved in, ISS
- FCHO2: involved in, ISS
- RAB11A: involved in, ISS
- RAB8A: involved in, ISS
- RAB10: involved in, ISS

protein localization to site of double-strand break (biological process, GO:1990166)
- NBN: involved in, ISS
- HTATSF1: involved in, ISS
- RAD17 (Cell cycle checkpoint protein RAD17): involved in, ISS
- SLF2: involved in, ISS

protein localization to tricellular tight junction (biological process, GO:0061833)
- ILDR1: involved in, ISS

protein maturation (biological process, GO:0051604)
- SEC11A (Signal peptidase complex catalytic subunit SEC11A): involved in, ISS
- AASDHPPT (L-aminoadipate-semialdehyde dehydrogenase-phosphopantetheinyl transferase): involved in, ISS
- DNAJB11 (DnaJ homolog subfamily B member 11): involved in, ISS
- SEC11C (Signal peptidase complex catalytic subunit SEC11C): involved in, ISS

protein modification process (biological process, GO:0036211)
- LOXL2: involved in, ISS

protein monoubiquitination (biological process, GO:0006513)
- OBI1: involved in, ISS

protein phosphorylation (biological process, GO:0006468)
- CSNK1D: involved in, ISS
- TRIB2 (Tribbles homolog 2): NOT involved in, ISS
- SIK2: involved in, ISS
- OXSR1: involved in, ISS
- NUAK2: involved in, ISS
- PRKAA2: involved in, ISS
- YWHAZ (14-3-3 protein zeta/delta): involved in, ISS
- SRPK1: involved in, ISS
- MAPK6 (Mitogen-activated protein kinase 6): involved in, ISS

protein polymerization (biological process, GO:0051258)
- ARL6 (ADP-ribosylation factor-like protein 6): involved in, ISS

protein polyubiquitination (biological process, GO:0000209)
- UBE2L3: involved in, ISS
- RNF41: involved in, ISS
- DDA1 (DET1- and DDB1-associated protein 1): involved in, ISS
- UBE2D3: involved in, ISS

protein processing (biological process, GO:0016485)
- PMPCA (Mitochondrial-processing peptidase subunit alpha): involved in, ISS
- PSEN1: involved in, ISS
- DKFZp459O1729: involved in, ISS
- PARL (Presenilin-associated rhomboid-like protein, mitochondrial): involved in, ISS
- DKFZp469O2418: involved in, ISS

protein quality control for misfolded or incompletely synthesized proteins (biological process, GO:0006515)
- ZER1: involved in, ISS

protein refolding (biological process, GO:0042026)
- HSPA1: involved in, ISS

protein stabilization (biological process, GO:0050821)
- MFSD1: involved in, ISS
- MARCHF7: involved in, ISS
- CEP63: involved in, ISS
- CHP1: involved in, ISS
- DKFZp469B0824: involved in, ISS
- GAPDH: involved in, ISS
- GET1: involved in, ISS
- APOA1: involved in, ISS
- APOA2: involved in, ISS
- A1CF (APOBEC1 complementation factor): involved in, ISS
- GLMP: involved in, ISS
- PIK3R1: involved in, ISS

protein sumoylation (biological process, GO:0016925)
- SUMO1: involved in, ISS
- SAE1 (SUMO-activating enzyme subunit 1): involved in, ISS

protein targeting (biological process, GO:0006605)
- CACNG3: involved in, ISS

protein targeting to ER (biological process, GO:0045047)
- SRP54: involved in, ISS
- SEC61A1: involved in, ISS

protein targeting to lysosome (biological process, GO:0006622)
- SNX16: involved in, ISS

protein targeting to lysosome involved in chaperone-mediated autophagy (biological process, GO:0061740)
- HSPA8: involved in, ISS

protein targeting to membrane (biological process, GO:0006612)
- ARL6: involved in, ISS

protein targeting to peroxisome (biological process, GO:0006625)
- ZFAND6: involved in, ISS
- PEX19: involved in, ISS

protein targeting to vacuole involved in autophagy (biological process, GO:0071211)
- SQSTM1: involved in, ISS

protein to membrane docking (biological process, GO:0022615)
- SNX3: involved in, ISS

protein transport (biological process, GO:0015031)
- CMTM6: involved in, ISS
- SNX4: involved in, ISS

protein transport along microtubule (biological process, GO:0098840)
- CLIP3: involved in, ISS

protein ubiquitination (biological process, GO:0016567)
- LZTR1: involved in, ISS
- KEAP1: involved in, ISS
- NEDD4L (E3 ubiquitin-protein ligase NEDD4-like): involved in, ISS
- ANAPC16: involved in, ISS
- UBE2L3: involved in, ISS
- CAND1: involved in, ISS
- FBXL5: involved in, ISS
- KLHL20: involved in, ISS
- TNFAIP1: involved in, ISS
- ASB11: involved in, ISS
- CUL7: involved in, ISS
- FBXL2: involved in, ISS
- MARCHF6: involved in, ISS
- RNF34: involved in, ISS
- RNF212B: involved in, ISS
- KLHL3: involved in, ISS
- CRBN: involved in, ISS
- PCMTD1 (Protein-L-isoaspartate O-methyltransferase domain-containing protein 1): involved in, ISS
- PJA2: involved in, ISS
- DDB1: involved in, ISS

protein ufmylation (biological process, GO:0071569)
- CDK5RAP3: involved in, ISS
- UFM1: involved in, ISS
- UBA5: involved in, ISS

protein-DNA covalent cross-linking repair (biological process, GO:0106300)
- HMCES: involved in, ISS

protein-FAD linkage (biological process, GO:0018293)
- SDHAF2: involved in, ISS

protein-containing complex assembly (biological process, GO:0065003)
- DNAJB14: involved in, ISS
- ADD2 (Beta-adducin): involved in, ISS
- DMTN: involved in, ISS

protein-containing complex localization (biological process, GO:0031503)
- BIRC5: involved in, ISS

proteoglycan biosynthetic process (biological process, GO:0030166)
- BMPR2: involved in, ISS
- BMPR1B: involved in, ISS

proteolysis (biological process, GO:0006508)
- LGMN: involved in, ISS
- CAPN1 (Calpain-1 catalytic subunit): involved in, ISS
- MME: involved in, ISS
- TPP1: involved in, ISS
- CPQ: involved in, ISS
- UFSP2 (Ufm1-specific protease 2): involved in, ISS
- PITRM1 (Presequence protease, mitochondrial): involved in, ISS
- HPN: involved in, ISS
- PEPD: involved in, ISS

proton motive force-driven ATP synthesis (biological process, GO:0015986)
- MT-ATP6 (ATP synthase F(0) complex subunit a): involved in, ISS
- ATP5F1A (ATP synthase F(1) complex subunit alpha, mitochondrial): involved in, ISS

proton transmembrane transport (biological process, GO:1902600)
- MT-ATP6: involved in, ISS
- SLC7A11: involved in, ISS

purine nucleobase biosynthetic process (biological process, GO:0009113)
- PAICS (Bifunctional phosphoribosylaminoimidazole carboxylase/phosphoribosylaminoimidazole succinocarboxamide synthetase): involved in, ISS

purine nucleotide biosynthetic process (biological process, GO:0006164)
- DKFZp459F079: involved in, ISS
- PRPS2: involved in, ISS
- MTHFD1 (C-1-tetrahydrofolate synthase, cytoplasmic): acts upstream of, ISS

purine ribonucleotide catabolic process (biological process, GO:0009154)
- HINT1: involved in, ISS

putrescine metabolic process (biological process, GO:0009445)
- DKFZp469G0520 (Amine oxidase): involved in, ISS

putrescine transport (biological process, GO:0015847)
- SLC47A1 (Multidrug and toxin extrusion protein 1): involved in, ISS
- SLC22A2: involved in, ISS

pyrimidine nucleoside catabolic process (biological process, GO:0046135)
- UPB1: involved in, ISS

pyrimidine nucleotide metabolic process (biological process, GO:0006220)
- ENPP3: involved in, ISS

pyruvate decarboxylation to acetyl-CoA (biological process, GO:0006086)
- DLD (Dihydrolipoyl dehydrogenase, mitochondrial): involved in, ISS
- PDHB (Pyruvate dehydrogenase E1 component subunit beta, mitochondrial): involved in, ISS
- PDHA1 (Pyruvate dehydrogenase E1 component subunit alpha, somatic form, mitochondrial): involved in, ISS

pyruvate import into mitochondria (biological process, GO:0006850)
- MPC2 (Mitochondrial pyruvate carrier 2): involved in, ISS

rRNA import into mitochondrion (biological process, GO:0035928)
- PNPT1: involved in, ISS

rRNA methylation (biological process, GO:0031167)
- TFB1M (Dimethyladenosine transferase 1, mitochondrial): involved in, ISS

rRNA processing (biological process, GO:0006364)
- RPS27 (Small ribosomal subunit protein eS27): involved in, ISS
- WDR55 (WD repeat-containing protein 55): involved in, ISS
- SBDS: involved in, ISS
- DCAF13: involved in, ISS
- RRP7A: involved in, ISS

rRNA pseudouridine synthesis (biological process, GO:0031118)
- NHP2 (H/ACA ribonucleoprotein complex subunit 2): involved in, ISS

rRNA transcription (biological process, GO:0009303)
- SPIN1: involved in, ISS

radial glia guided migration of Purkinje cell (biological process, GO:0021942)
- CTNNA2: involved in, ISS

reactive oxygen species metabolic process (biological process, GO:0072593)
- PLA2R1: involved in, ISS
- UCP2: involved in, ISS
- SESN2: involved in, ISS
- NDUFS4: involved in, ISS

receptor catabolic process (biological process, GO:0032801)
- LGMN: involved in, ISS
- TGFB1: involved in, ISS

receptor clustering (biological process, GO:0043113)
- ITGB1BP1: involved in, ISS

receptor internalization (biological process, GO:0031623)
- TFRC: involved in, ISS
- CAV1: involved in, ISS
- SNX1: involved in, ISS
- ITGB1: involved in, ISS

receptor recycling (biological process, GO:0001881)
- NSG1: involved in, ISS

receptor-mediated endocytosis (biological process, GO:0006898)
- PLA2R1: involved in, ISS
- WASF1: involved in, ISS

reelin-mediated signaling pathway (biological process, GO:0038026)
- PAFAH1B1 (Platelet-activating factor acetylhydrolase IB subunit alpha): involved in, ISS
- CUL5: acts upstream of negative effect, ISS

regulated exocytosis (biological process, GO:0045055)
- SYNGR1 (Synaptogyrin-1): involved in, ISS

regulation of AMPA receptor activity (biological process, GO:2000311)
- CACNG3: involved in, ISS

regulation of CD4-positive, alpha-beta T cell differentiation (biological process, GO:0043370)
- SH3RF1: involved in, ISS

regulation of CD8-positive, alpha-beta T cell proliferation (biological process, GO:2000564)
- SH3RF1: involved in, ISS

regulation of CD8-positive, alpha-beta cytotoxic T cell extravasation (biological process, GO:2000452)
- RIPK3: involved in, ISS

regulation of DNA damage checkpoint (biological process, GO:2000001)
- RPA2: involved in, ISS

regulation of DNA replication (biological process, GO:0006275)
- OBI1: involved in, ISS
- SMC3 (Structural maintenance of chromosomes protein 3): involved in, ISS

regulation of DNA stability (biological process, GO:0097752)
- RTF2: involved in, ISS

regulation of DNA strand resection involved in replication fork processing (biological process, GO:0110026)
- ZNF365: involved in, ISS

regulation of DNA-templated transcription (biological process, GO:0006355)
- UBE2L3: involved in, ISS
- MIER1: involved in, ISS
- RPS6KA5: involved in, ISS
- BMAL1: involved in, ISS
- SRRT: involved in, ISS
- THAP1: involved in, ISS
- MYCBP (c-Myc-binding protein): involved in, ISS
- CLOCK: involved in, ISS
- HINT1: involved in, ISS
- MSL3 (MSL complex subunit 3): involved in, ISS
- ESRRG (Estrogen-related receptor gamma): involved in, ISS

regulation of DNA-templated transcription elongation (biological process, GO:0032784)
- CCAR2: involved in, ISS
- ZNF326 (DBIRD complex subunit ZNF326): involved in, ISS

regulation of ER to Golgi vesicle-mediated transport (biological process, GO:0060628)
- YIPF5: involved in, ISS

regulation of ERK1 and ERK2 cascade (biological process, GO:0070372)
- STYX (Serine/threonine/tyrosine-interacting protein): involved in, ISS
- YWHAZ: involved in, ISS

regulation of G protein-coupled receptor signaling pathway (biological process, GO:0008277)
- USP20: involved in, ISS
- USP33: involved in, ISS
